oocyte maturation
Danio rerio, Gene Ontology annotations

A developmental process, independent of morphogenetic (shape) change, that is required for an oocyte to attain its fully functional state. Oocyte maturation commences after reinitiation of meiosis commonly starting with germinal vesicle breakdown, and continues up to the second meiotic arrest prior to fertilization.

Identifier: GO:0001556
Parent terms: is a developmental process involved in reproduction; is a cell maturation; part of oocyte development
Aspect: biological process
Evidence codes: IBA biological aspect of ancestor; IDA direct assay; IMP mutant phenotype; ISS sequence or structural similarity

Genes annotated directly (12):
- paqr7b (progestin and adipoQ receptor family member VII, b): acts upstream of or within, IMP PMID:12574519
- ddx5 (DEAD-box helicase 5): acts upstream of or within, IMP PMID:32873816
- lhb (luteinizing hormone subunit beta): acts upstream of or within, IMP PMID:25238195; IMP PMID:25396299; IMP PMID:25584412; IMP PMID:31322169
- igf3 (insulin-like growth factor 3): acts upstream of or within, IDA PMID:21084715
- gsdf (gonadal somatic cell derived factor): acts upstream of or within, IMP PMID:28856758
- zar1 (zygote arrest 1): involved in, IBA
- nemp1 (nuclear envelope integral membrane protein 1): acts upstream of or within, IMP PMID:32923640
- nemp2 (nuclear envelope integral membrane protein 2): acts upstream of or within, IMP PMID:32923640
- star (steroidogenic acute regulatory protein): acts upstream of or within, IMP PMID:31322169
- lepr (leptin receptor): acts upstream of or within, IMP PMID:35139421
- mettl3 (methyltransferase like 3): acts upstream of or within, IMP PMID:29196300
- ythdf2 (YTH N6-methyladenosine RNA binding protein F2): involved in, ISS
